receptor internalization (GO:0031623)
Danio rerio, FishEnrichr library GO Biological Process GeneRIF

Set type: genes linked to the term through PubMed papers that mention both

Genes (11):
dkk1b, dkk2, grk3, hs3st4, kremen1, mib1, mib2, olfm1a, olfm1b, s1pr2, stra6
